increased circulating resistin level
Mus musculus, Mouse Genome Informatics, Mammalian Phenotype annotations of single-gene genotypes

greater than the expected blood concentration of this cysteine-rich peptide hormone, derived from adipose tissue, that is implicated in the modulation of insulin activity, energy, glucose, and lipid homeostasis

Identifier: MP:0014573
Synonyms: elevated blood resistin amount; increased circulating RETN concentration
Parent terms: is a abnormal circulating resistin level

Genes whose perturbation gives this phenotype (3):
- C1qtnf9 (C1q and tumor necrosis factor related protein 9): C1qtnf9<tm1(KOMP)Vlcg>/C1qtnf9<tm1(KOMP)Vlcg> PMID:24473438
- Zbtb20 (zinc finger and BTB domain containing 20): Zbtb20<tm1.1Wpjz>/Zbtb20<tm1.1Wpjz> PMID:19273596
- Mc3r (melanocortin 3 receptor): Mc3r<tm1Butl>/Mc3r<tm1Butl> PMID:21984834
